# metanephric proximal straight tubule development

Organism: Homo sapiens
Source: Gene Ontology annotations
Aspect: biological process
Evidence codes: IEA electronic annotation

The process whose specific outcome is the progression of the metanephric proximal straight tubule over time, from its formation to the mature structure. The metanephric proximal straight tubule is the part of the metanephric descending limb that extends from the metanephric proximal convoluted tubule to the metanephric descending thin tubule.

Genes annotated directly (1):
- AQP1 (aquaporin 1 (Colton blood group)): involved in, IEA

Identifier: GO:0072230
Synonyms: metanephric S3 development
Parent terms: is a proximal straight tubule development; is a metanephric nephron tubule development; part of metanephric proximal tubule development
